Organism: Homo sapiens
Source: Harmonizome dataset DisGeNET Gene-Disease Associations
Set type: disease
Association: gene-disease associations curated from genetic association studies
Measurement: genetic association by data aggregation from genome-wide association and other genetic association studies

Genes (14):
- ANXA1 (annexin A1)
- APLP2 (amyloid beta precursor like protein 2)
- APOE (apolipoprotein E)
- CFB (complement factor B)
- F2 (coagulation factor II, thrombin)
- F5 (coagulation factor V)
- IL6 (interleukin 6)
- MTHFR (methylenetetrahydrofolate reductase)
- PAEP (progestagen associated endometrial protein)
- PLIN1 (perilipin 1)
- PROS1 (protein S)
- SERPINC1 (serpin family C member 1)
- SERPINE1 (serpin family E member 1)
- TNFSF4 (TNF superfamily member 4)

Gene list: Cerebral Arterial Thrombosis
Link: https://www.disgenet.org/browser/0/1/0/C0795687
